Gene set: ppm1a
Organism: Homo sapiens
Source: Harmonizome dataset GeneRIF Biological Term Annotations
Set type: biological term
Association: gene-biological term associations from literature-supported statements describing functions of genes
Measurement: association by literature curation
protein phosphatase, Mg2+/Mn2+ dependent, 1A. The protein encoded by this gene is a member of the PP2C family of Ser/Thr protein phosphatases. PP2C family members are known to be negative regulators of cell stress response pathways. This phosphatase dephosphorylates, and negatively regulates the activities of, MAP kinases and MAP kinase kinases. It has been shown to inhibit the activation of p38 and JNK kinase cascades induced by environmental stresses. This phosphatase can also dephosphorylate cyclin-dependent kinases, and thus may be involved in cell cycle control. Overexpression of this phosphatase is reported to activate the expression of the tumor suppressor gene TP53/p53, which leads to G2/M cell cycle arrest and apoptosis. Three alternatively spliced transcript variants encoding distinct isoforms have been described. [provided by RefSeq, Jul 2008] (NCBI Entrez Gene Database, 5494)

Genes (10):
- CDK9 (cyclin dependent kinase 9)
- LEMD3 (LEM domain containing 3)
- PPM1A (protein phosphatase, Mg2+/Mn2+ dependent 1A)
- PPM1B (protein phosphatase, Mg2+/Mn2+ dependent 1B)
- PSMB9 (proteasome 20S subunit beta 9)
- PTEN (phosphatase and tensin homolog)
- SMAD1 (SMAD family member 1)
- SMAD2 (SMAD family member 2)
- SMAD3 (SMAD family member 3)
- TGFB1 (transforming growth factor beta 1)
